Organism: Drosophila melanogaster
Source: Gene Ontology annotations
Aspect: biological process
Evidence codes: IBA biological aspect of ancestor; IMP mutant phenotype; ISS sequence or structural similarity

Genes annotated directly (9):
- Taz (Tafazzin): involved in, IBA
- CG41128 (uncharacterized protein): involved in, IMP PMID:38253420
- CG31007 (uncharacterized protein): involved in, ISS
- CG31008 (uncharacterized protein): involved in, ISS
- CG2076 (uncharacterized protein): involved in, ISS; IBA
- Pmi (Pmi): involved in, IMP PMID:23264743; IBA
- Mics1 (Mitochondrial morphology and cristae structure 1): involved in, ISS; IBA
- CG6565 (uncharacterized protein): involved in, IMP PMID:37516961
- Chchd3 (Coiled-coil-helix-coiled-coil-helix domain containing 3): involved in, IBA

Further genes annotated to more specific terms (42):
Bcs1 CG12479 CG13564 CG14270 CG14929 CG15296 CG30412 CG3092 CG31229 CG32267 CG34132 CG34200 CG3776 CG42302 CG43327 CG43328 CG4942 CG6878 CG7382 CG8531 CG9863 mge Mic26-27 Mitofilin Mulk
Opa1 OXA1L QIL1 Tim10 Tim13 Tim17b Tim17b1 Tim17b2 Tim23 Tim8 Tim9a Tim9b Tom20 Tom40 Tom7 Tom70 ttm50

GO term: inner mitochondrial membrane organization
A process that is carried out at the cellular level which results in the assembly, arrangement of constituent parts, or disassembly of the mitochondrial inner membrane.
Identifier: GO:0007007
Synonyms: inner mitochondrial membrane organisation; mitochondrial inner membrane organization
Parent terms: is a mitochondrial membrane organization
Child terms with annotated genes: protein insertion into mitochondrial inner membrane from matrix (7); cristae formation (13); protein insertion into mitochondrial inner membrane (24)
